Organism: Homo sapiens
Source: DGIdb

Targets (11):
- ALDH1A1 (aldehyde dehydrogenase 1 family member A1): DTC
- DRD1 (dopamine receptor D1): DTC, TEND, TTD, TdgClinicalTrial
- EHMT2 (euchromatic histone lysine methyltransferase 2): DTC
- HTR1E (5-hydroxytryptamine receptor 1E): inhibitor; GuideToPharmacology
- HTR1F (5-hydroxytryptamine receptor 1F): inhibitor; GuideToPharmacology
- HTR2A (5-hydroxytryptamine receptor 2A): agonist; GuideToPharmacology
- HTR2B (5-hydroxytryptamine receptor 2B): agonist; GuideToPharmacology
- HTR2C (5-hydroxytryptamine receptor 2C): agonist; GuideToPharmacology
- RECQL (RecQ like helicase): DTC
- RGS4 (regulator of G protein signaling 4): DTC
- VDR (vitamin D receptor): DTC

Compound: METHYLERGONOVINE
